Organism: Homo sapiens
Source: miEAA, miRPathDB GO Biological process mature

microRNAs (4):
hsa-let-7f-1-3p, hsa-miR-155-5p, hsa-let-7a-3p, hsa-miR-98-3p

microRNA set: regulation of protein localization to centrosome
